Set: Alopecia immunodeficiency
Species: Homo sapiens
Database: Enrichr library Rare Diseases AutoRIF ARCHS4 Predictions
Set type: genes associated with a disease
Resource: https://amp.pharm.mssm.edu/geneshot/

Genes (200):
ABCA7, ABTB1, ADAM8, ADCY7, ADGRE5, ADORA2A, AKNA, ALOX5, AMPD3, ANXA11, AOAH, AP5B1, APBB1IP, APOBR, ARAP1, ARHGAP25, ARHGAP27, ARHGAP30, ARHGAP4, ARHGAP45, ARHGAP9, ARHGEF1, ARPC1B, ARRB2, ATP2A3,
BCL3, CCDC88B, CD37, CD4, CD53, CDC42SE1, CFP, CORO1A, CORO7, CRTC2, CSK, CTDSP1, CYBA, CYBC1, CYTH1, CYTH4, DBNL, DEF6, DENND1C, DENND4B, DOCK2, DOCK8, DOK3, DPEP2, EFHD2,
EHBP1L1, EHD1, ELF4, ELL, EML3, FBRS, FERMT3, FGD3, FGR, FMNL1, GAK, GBP2, GMIP, GNAI2, GPSM3, GRK2, GRK6, GRN, HCK, HCLS1, HLA-A, HLA-B, HLA-C, HLA-E, ICAM3,
IKZF1, IL10RA, IL16, IL17RA, IL4R, IL6R, IRF1, IRF5, IRF9, ITGAX, JAK3, KLF13, LAPTM5, LCP1, LCP2, LGALS9, LILRB1, LILRB2, LILRB3, LITAF, LRCH4, LRRC25, LSP1, LYN, MAN2B1,
MGAT1, MLLT6, MOB3A, MX2, MYD88, MYO1F, MYO1G, MYO9B, NADK, NBEAL2, NCF1, NCF1B, NCF1C, NCF2, NCF4, NCKAP1L, NFAM1, NFKB2, NINJ1, NLRC5, NOD2, OGFR, OSCAR, PARP10, PARP12,
PARVG, PIK3AP1, PIK3CD, PIK3R5, PILRA, PLCB2, PLEKHO1, PLEKHO2, PPM1M, PPP1R18, PPP6R1, PRKCD, PSD4, PSTPIP1, PTK2B, PTPN6, R3HDM4, RAC2, RAPGEF1, RASAL3, RASGRP2, RASSF5, RELB, RHOG, RIN3,
RNF166, RNF19B, RPS6KA1, RUNX3, SASH3, SBNO2, SECTM1, SELPLG, SH3BP1, SHKBP1, SIGLEC9, SIPA1, SLC15A3, SMAP2, SPI1, SQOR, STAT6, STK40, STX11, STXBP2, SUN2, TAP1, TBC1D10C, TCIRG1, TEP1,
TFEB, TGFB1, THEMIS2, TICAM1, TLR2, TMC6, TMC8, TNFAIP2, TNFRSF14, TNFRSF1B, TNIP1, TRAF1, TRAPPC14, TRIM25, TYK2, TYMP, UBALD2, UNC13D, UNC93B1, VASP, VAV1, VSIR, WAS, WIPF1, ZC3H12A
